Organism: Aspergillus nidulans FGSC A4
Source: Gene Ontology annotations
Aspect: biological process
Evidence codes: IBA biological aspect of ancestor; IEA electronic annotation

Genes annotated directly (4):
- ANIA_10181 (uncharacterized protein): involved in, IBA
- adaB (chromatin-binding transcription regulator ADA2): involved in, IEA
- ANIA_07499 (putative sister chromatid cohesion protein Mis4): involved in, IBA
- ANIA_07465 (kleisin alpha): involved in, IBA

GO term: replication-born double-strand break repair via sister chromatid exchange
The repair of a replication-born double-strand DNA break in which the DNA molecule is repaired using the homologous sequence of the sister chromatid which serves as a template to repair the breaks.
Identifier: GO:1990414
Synonyms: replication-born DSB repair by SCE
Parent terms: is a double-strand break repair via homologous recombination
